Rho protein signal transduction
Gallus gallus, Gene Ontology annotations

An intracellular signaling cassette in which a small monomeric GTPase of the Rho subfamily relays a signal.

Identifier: GO:0007266
Synonyms: Rho mediated signal transduction
Parent terms: is a small GTPase-mediated signal transduction
Child terms with annotated genes: Cdc42 protein signal transduction (1)
Aspect: biological process
Evidence codes: IBA biological aspect of ancestor; IEA electronic annotation; ISS sequence or structural similarity

Genes annotated directly (4):
- EPS8L2 (EPS8 like 2): involved in, IBA; IEA
- BCL6 (BCL6 transcription repressor): involved in, ISS PMID:15860730
- NGFR (nerve growth factor receptor): involved in, IBA; IEA
- PHACTR4 (phosphatase and actin regulator 4): involved in, IEA; ISS

Genes annotated directly: involved in, IBA (10):
- CDC42EP4 (CDC42 effector protein 4)
- RACGAP1 (Rac GTPase activating protein 1)
- LOC429032 (rac GTPase-activating protein 1-like)
- LOC107050775 (epidermal growth factor receptor kinase substrate 8-like protein 3)
- RHOA (ras homolog family member A)
- C15orf62 (C15orf62 homolog)
- CDC42EP2 (CDC42 effector protein 2)
- ARHGAP5 (Rho GTPase activating protein 5)
- CDC42EP1 (CDC42 effector protein 1)
- CDC42EP3 (CDC42 effector protein 3)

Genes annotated directly: involved in, IEA; IBA (7):
- ARHGDIA (Rho GDP dissociation inhibitor alpha)
- ARHGDIB (Rho GDP dissociation inhibitor beta)
- ARHGDIG (Rho GDP dissociation inhibitor gamma)
- CTNNAL1 (catenin alpha like 1)
- GNA12 (G protein subunit alpha 12)
- GNA13 (G protein subunit alpha 13)
- ROCK2 (Rho associated coiled-coil containing protein kinase 2)

Genes annotated directly: involved in, IEA (13):
ADGRG1, AGTR1, ARHGEF11, ARHGEF12, COL1A2, LRRK2, MYO9B, RHOT1, RHOT2, RIPOR1, ROCK1, RTKN, TAX1BP3

Further genes annotated to more specific terms (1):
NTN1
